Organism: Homo sapiens
Source: Enrichr library ARCHS4 TFs Coexp
Set type: genes whose expression correlates most with the named gene across public RNA-seq samples
Resource: http://amp.pharm.mssm.edu/archs4

Genes (299):
ASPHD1, STRA6, DBN1, TH, KIF26B, ANKRD13B, FOXK2, GNAS, ILF2, C14orf132, L1CAM, WDR45B, UBAP2L, TBC1D16, NOMO3, MAPK8IP1, GFRA2, HAND1, CEP44, SCARF2, ZNF512, SLC4A1AP, CBX3, YBX1, NACAD,
NFKBIE, SSRP1, GPS1, ILF3, KIAA1549, GNG4, RAC3, DUSP4, LGR5, CHRNB2, AVPR1A, ATP2B4, SLIT3, TMEM151B, HDAC9, CHRNB4, CCND1, TLCD3B, OGDHL, SYT11, INTS1, RP3-403A15.5, HDGF, HMX1, SYN2,
NTRK1, CELF3, LHFPL4, CEP131, CNTFR, PRSS12, MTCL3, MEX3A, ATP1A1, ADAR, NPLOC4, COLEC11, PODXL2, UBE2Q1, ZNF853, HGF, RGS5, VANGL2, FAM163A, DDX1, PDAP1, H1-0, SPATS1, SSTR2, SCN9A,
MYRIP, E2F1, COPA, TENM4, TWIST1, TTBK1, SHC1, ARHGAP36, PCBP4, B4GALNT4, UCK2, MEIS3, ARVCF, RPS7, UNC5C, RUMY3, RIPPLY2, TUB, ALK, CCAR2, CCT3, IPO9, CBX8, ADAM22, ADGRL1,
SENP3, LCLAT1, POLR3D, TPBGL, MYCN, PRRT4, FBXO8, CBX1, SOX12, ENTREP3, UBE2S, NKX6-1, FAM222A, TTYH3, TMPRSS15, NSG2, IQGAP3, CDH24, PIK3R2, PRKCA, NBAS, TCAF1, SNRNP200, OPRD1, KDM1A,
MTPN, ANTXR1, CHD4, SMAD9, VARS1, ANKRD34A, SLC6A2, GAL, APH1A, ARHGDIA, PCDHGA7, PHF21B, LGALS3BP, LA16C-60H5.7, CHGA, LRATD1, CYB561, RALGDS, SLC18A3, PCDHB14, KREMEN1, VIP, H1-10, MTA1, PLXNA4,
EEF1A2, PTMS, MRPL33, PCBP3, FAM78B, MAB21L1, GRIK5, RIMS3, NMNAT2, CRACD, THSD7B, RP11-496I2.5, PPM1G, KIF26A, LBH, NT5DC2, KHDRBS1, SV2A, VPS72, KCNG1, TRIM67, RUMY4, BCL9, TMEM132A, FAM167A,
PCDHAC2, UBQLN4, SETDB1, PLPPR5, MTMR4, AL589743.1, IGSF9B, INSM2, TMX4, BEGAIN, HOXD8, UBFD1, GRK3, CHRNA9, DBH, MDK, PIP5K1A, DOC2B, PRCD, FSCN1, NRBP1, SAMD11, ZNF664, DQX1, TOMM20,
MXRA7, RSPO4, THBS3, MARCHF11, TLX2, PIRT, PYGO2, NDUFV3, DDR2, AP1S1, DPYSL4, KLHL13, FEV, RGS4, UNC5A, SUPT7L, PHOX2B, EML5, STAC, RNF150, ASS1, PRCC, RBMS3, SLC10A4, FTSJ3,
RCOR2, TBX3, SORCS1, TMEM108, SEZ6L2, LTAP1, SARM1, ARL6, PLEKHG4, HR, HCN2, RIMS4, MARCKSL1, RTL1, SHD, KCNH2, KPNB1, CHRNA3, GPRIN1, ACHE, TBCD, GATA3, NTN3, BARX1, PRPH,
TTC8, TCF3, ZBTB12, RUSC1, DDX42, DCAF7, ISOC1, RPTOR, ALYREF, ATP1A3, LRRN3, RET, SPINDOC, ICA1, DUXAP9, FAM43B, PSMD4, XPO5, SMARCA4, PRDM8, DOK4, LAYN, TMEM237, UBE2O, EMILIN1,
ABCA3, PYCR1, ATP8B2, SAMD1, KIF21A, ADGRL2, IGF2BP1, IGFBPL1, RTL5, UNC5B, ELAVL4, WIZ, INSRR, TBX2, WDR82, TMOD1, VGF, TNPO2, EXOC7, SMARCD1, SLC4A2, PCOLCE, CBX2, GPN1

Gene list: PHOX2A human tf ARCHS4 coexpression
